# ZBTB7C (zinc finger and BTB domain containing 7C)

Organism: Homo sapiens
Source: ChEA3 tissue library, cervix
Content: genes co-expressed with the factor in samples of this tissue

Co-expressed genes (300):
IGHV1-3, IGLV1-36, PIGR, AC136616.2, IGLV4-69, IGHV5-51, ADH7, IGHV1-69, RHCG, TGM1, MUC5AC, CERS3, APLNR, IGKV2-28, KRT16, IGLV7-43, PRSS22, SERPINB13, TMPRSS11A, H4C13, TNFRSF4, BUB1B-PAK6, CLDN4, DSG3, ZNF750,
IGHV1-24, RP11-34P13.16, CRCT1, GIMAP1-GIMAP5, A2ML1, C2CD4B, IGHV3-35, DTX2P1, IGHV3OR15-7, VWA1, TP73, PADI3, CASZ1, BASP1P1, SUSD4, SLC10A6, H3C11, IGLV10-54, FGFR3, H4C6, LCN2, PKP1, IGHV3-15, STAB1, IGLV7-46,
S100A9, IGHV3-64, FCGBP, BPIFB2, KRT24, CRYBG2, CYP4X1, SERPINB12, MAP3K6, CDCA4P2, SALL3, FUT3, NOTCH3, SERPINB3, TMPRSS4, IGLV2-23, ST14, IGHA2, CCR8, IGHV3-63, DTX2, GRHL3, SOX21, CYP4Z1, CLCA2,
MOGAT2, SLC26A9, HSPA7, ESAM, AC233755.2, PPEF2, KRT15, PCP4L1, PLLP, LLNLF-173C4.2, IGHJ3, GAPDHP54, DUOX1, SOWAHB, ZFHX3, TRAJ19, ALOX12B, RP11-569G9.7, SERPINB4, IGHV3OR16-8, TTC22, TNFRSF18, ADAD1P2, IGKV3-15, PGLYRP3,
IGHJ2P, ARHGAP27, DMRTA2, NECTIN4, CALB2, RP11-43D4.2, AMN, IGHV3-33, ZAP70, IGLV9-49, SPRR2C, XAGE1A, PTP4A3, LLNLF-176F2.1, IGHV1-14, IGLV5-45, RP11-427P5.2, LY6D, CD5, IGHV4-28, IGLV2-18, PKP3, ZNF185, KRT6B, TRAJ7,
LPA, IGHV2-5, GBP6, TDRD5, NANOGP2, TRBJ1-6, ARHGEF10L, GRAP2, IGHV3-13, IGLC2, IGLV3-21, BHLHE22, GPR15, SFRP2, CTSD, NRSN1, SIX6, RAPGEFL1, PLA2G4F, ARSH, IGHV3-49, EDN2, NOTCH1, NIBAN2, HMGN1P36,
SIT1, RP11-400G3.5, IGHV3-66, IGHV3-7, TRH, COL18A1, RP11-293F5.8, LTB, DSC2, RP11-1094M14.8, TOLLIP, IGLV3-19, TRAJ33, RP11-486B10.4, IQCF2, TRBJ1-5, IGHV4-55, SDC1, SPOCK2, IGHV3-23, NEXMIF, ITPKC, PLEKHG5, RP11-120K18.3, C1QC,
PLEKHM1, DUOXA1, ADAM8, EPHB3, IGLV3-25, LSP1, IGHV1-58, EPS8L1, SDCBP2, IGHV4-34, TRBV18, IGHV1-18, SH3TC1, ABCA13, TMPRSS2, RP11-162P23.2, SLC17A9, IGHA1, PPP1R16B, IGHG1, VANGL2, CTD-2193P3.1, NECTIN1, PLEKHG7, PML,
SPRR2A, SLC6A1, IGHV3-62, PLXNB3, IGHV3-72, ELOA3P, TMC8, IRX6, AQP1, TRAJ29, DOC2B, IGLV1-40, ADAMTS2, AC233755.1, AL513122.2, CSF3, IGHV4-39, POF1B, IFFO2, IGLV2-11, SIGLEC1, PADI1, XIRP1, TRBJ1-4, IGHV3-38,
STK40, CEACAM21, DBNL, TRAJ3, GPSM3, RP11-428I12.1, ANO9, RP11-231N9.1, AKR1E2, KRT31, IGHV3-21, SPRR1B, TRAV23DV6, CDC42EP4, TRAJ10, TRBV7-6, TGM2, CD3E, FOXN1, BPIFB1, RP3-509L4.3, HSPG2, HEYL, IGLV1-47, KDM4B,
IGLV1-44, RAPGEF5, MYO3A, GFRA2, ALPK3, GRHL1, CD6, IGLV2-14, RELB, PDZK1IP1, EEIG1, IGHV1OR15-4, RP11-361C13.1, IGHV3-74, TRBV19, ARHGAP23, GPR174, C1QA, APOL1, MKNK2, TRBV9, SEMA4B, IGHG4, RP5-1050K3.3, TPSD1,
SHB, IGHJ1, TRBV20-1, PLEKHN1, TRAV6, TRIM29, H1-3, IGLV3-1, IGKV1D-27, CX3CL1, IGLL5, GRK2, RP1-37N7.6, HLA-E, RP4-669L17.8, IGHJ3P, RP11-1166P10.8, SPINT1, ARID1A, RP11-731D1.3, LIMD2, IGHV4-59, LTB4R2, IGHV3-75, ARHGAP4
